GO term: regulation of aerobic respiration
Species: Canis lupus familiaris
Database: Gene Ontology annotations
Description: Any process that modulates the frequency, rate or extent of aerobic respiration.
Identifier: GO:1903715
Parent terms: is a regulation of cellular respiration
Regulates: regulates aerobic respiration
Child terms with annotated genes: regulation of oxidative phosphorylation (21); regulation of mitochondrial electron transport, NADH to ubiquinone (2)
Aspect: biological process
Evidence codes: IEA electronic annotation

Genes annotated directly: involved in, IEA (6):
- CBFA2T3 (CBFA2/RUNX1 partner transcriptional co-repressor 3)
- TRPV4 (transient receptor potential cation channel subfamily V member 4)
- ACTN3 (actinin alpha 3)
- VCP (valosin containing protein)
- NOP53 (NOP53 ribosome biogenesis factor)
- SHMT2 (serine hydroxymethyltransferase 2)

Further genes annotated to more specific terms (19):
A0A8I3MLJ4, A0A8I3NPM4, A0A8I3PDM7, ABCD1, COX7A1, COX7A2, COX7A2L, COXFA4L2, ETFRF1, ISCU, LOC119863903, MACROH2A1, MLXIPL, NUPR1, PINK1, PPIF, SIRT3, SLC25A33, TEFM
